# positive regulation of glial cell-derived neurotrophic factor production

Organism: Mus musculus
Source: Gene Ontology annotations
Aspect: biological process
Evidence codes: IEA electronic annotation; IMP mutant phenotype; ISO sequence orthology

Any process that activates or increases the frequency, rate or extent of glial cell-derived neurotrophic factor production.

Genes annotated directly (2):
- Drd2 (dopamine receptor D2): involved in, IEA; ISO
- Sorl1 (sortilin-related receptor, LDLR class A repeats-containing): involved in, IMP PMID:21994944; IEA; ISO

Identifier: GO:1900168
Synonyms: positive regulation of GDNF production
Parent terms: is a positive regulation of cytokine production; is a regulation of glial cell-derived neurotrophic factor production
Regulates: positively regulates glial cell-derived neurotrophic factor production
